Organism: Escherichia coli K-12
Source: Gene Ontology annotations
Aspect: cellular component
Evidence codes: IBA biological aspect of ancestor; IDA direct assay

Genes annotated directly (1):
- glgC: part of, IDA PMID:27545622; IBA

GO term: glucose-1-phosphate adenylyltransferase complex
Complex that catalyzes the synthesis of ADP-glucose and pyrophosphate from glucose-1-phosphate and ATP. In plants, the complex is a heterotetramer composed of two types of subunits (small and large). In bacteria, the enzyme complex is composed of four identical subunits.
Identifier: GO:0010170
Parent terms: is a intracellular protein-containing complex; is a adenylyltransferase complex
